Phenotype: Generalized hypotonia (part 1 of 3)
Species: Homo sapiens
Database: Human Phenotype Ontology gene annotations
Description: Generalized muscular hypotonia (abnormally low muscle tone).
Identifier: HP:0001290
Synonyms: Generalised decreased muscle tone; Generalised hypotonia; Generalised muscular hypotonia; Generalized decreased muscle tone; Generalized muscular hypotonia; Hypotonia, generalised
Parent terms: is a Hypotonia
Child terms with annotated genes: Generalized hypotonia due to defect at the neuromuscular junction (2); Episodic generalized hypotonia (2)

Genes with this phenotype in their diseases (698):
- AARS1 (alanyl-tRNA synthetase 1): Non-specific early-onset epileptic encephalopathy (ORPHA:442835, frequent); Trichothiodystrophy (ORPHA:33364, occasional)
- ABCC8: diabetes mellitus, permanent neonatal 3 (OMIM:618857, 1/1)
- ACAD9: Acyl-CoA dehydrogenase 9 deficiency (ORPHA:99901, frequent); acyl-CoA dehydrogenase 9 deficiency (OMIM:611126)
- ACADM: medium chain acyl-CoA dehydrogenase deficiency (OMIM:201450)
- ACAT2: acetyl-CoA acetyltransferase-2 deficiency (OMIM:614055)
- ACTA1: Rigid spine syndrome (ORPHA:97244, very frequent); congenital myopathy 2B (OMIM:620265, 7/7); Childhood-onset nemaline myopathy (ORPHA:171439, occasional)
- ACTB: Baraitser-Winter syndrome 1 (OMIM:243310)
- ACTL6B: Non-specific early-onset epileptic encephalopathy (ORPHA:442835, frequent)
- ACTN2: myopathy, congenital, with structured cores and z-line abnormalities (OMIM:618654)
- ACY1: aminoacylase 1 deficiency (OMIM:609924, 1/1)
- ADAM22: developmental and epileptic encephalopathy, 61 (OMIM:617933, 1/1)
- ADARB1: neurodevelopmental disorder with hypotonia, microcephaly, and seizures (OMIM:618862, 1/4)
- ADSL: adenylosuccinate lyase deficiency (OMIM:103050); Adenylosuccinate lyase deficiency (ORPHA:46, very frequent)
- AGA: aspartylglucosaminuria (OMIM:208400)
- AGK: Sengers syndrome (OMIM:212350)
- AIFM1: Severe X-linked mitochondrial encephalomyopathy (ORPHA:238329, very frequent)
- ALDH5A1: succinic semialdehyde dehydrogenase deficiency (OMIM:271980, 49/62)
- ALG1: ALG1-congenital disorder of glycosylation (OMIM:608540)
- ALG12: ALG12-CDG (ORPHA:79324, occasional); ALG12-congenital disorder of glycosylation (OMIM:607143, 1/1)
- ALG13: ALG13-CDG (ORPHA:324422, frequent)
- ALG14: Congenital myasthenic syndrome with glycosylation defect (ORPHA:353327, frequent)
- ALG2: congenital disorder of glycosylation, type Ii (OMIM:607906, 2/3); Congenital myasthenic syndrome with glycosylation defect (ORPHA:353327, frequent)
- AMER1: osteopathia striata with cranial sclerosis (OMIM:300373)
- AMMECR1: midface hypoplasia, hearing impairment, elliptocytosis, and nephrocalcinosis (OMIM:300990, very rare)
- ANK3: intellectual developmental disorder, autosomal recessive 37 (OMIM:615493)
- AP1S2: X-linked intellectual disability-hypotonia-facial dysmorphism-aggressive behavior syndrome (ORPHA:85329, very frequent)
- AP2M1: intellectual developmental disorder 60 with seizures (OMIM:618587, 4/4)
- AP3B2: Non-specific early-onset epileptic encephalopathy (ORPHA:442835, frequent); developmental and epileptic encephalopathy, 48 (OMIM:617276, 7/11)
- AP3D1: Hermansky-Pudlak syndrome 10 (OMIM:617050, 1/1)
- APC: 5q22 microdeletion syndrome (ORPHA:261584, occasional)
- ARFGEF2: periventricular heterotopia with microcephaly, autosomal recessive (OMIM:608097)
- ARHGAP31: Adams-Oliver syndrome 1 (OMIM:100300)
- ARID2 (AT-rich interaction domain 2): Coffin-Siris syndrome 6 (OMIM:617808)
- ARL13B: Joubert syndrome 8 (OMIM:612291, 4/4)
- ARL3 (ARF like GTPase 3): Joubert syndrome 35 (OMIM:618161)
- ARSA: Metachromatic leukodystrophy, adult form (ORPHA:309271, frequent); Metachromatic leukodystrophy, juvenile form (ORPHA:309263, frequent); metachromatic leukodystrophy, juvenile form (OMIM:250100); 1 more
- ARX: X-linked lissencephaly with abnormal genitalia (OMIM:300215)
- ASCC1: spinal muscular atrophy with congenital bone fractures 2 (OMIM:616867)
- ASPNAT: N-acetylaspartate deficiency (OMIM:614063)
- ASXL3: Bainbridge-Ropers syndrome (OMIM:615485, 1/4)
- ATCAY: Cerebellar ataxia, Cayman type (ORPHA:94122, frequent)
- ATP1A2 (ATPase Na+/K+ transporting subunit alpha 2): Non-specific early-onset epileptic encephalopathy (ORPHA:442835, frequent)
- ATP1A3: Non-specific early-onset epileptic encephalopathy (ORPHA:442835, frequent); Rapid-onset dystonia-parkinsonism (ORPHA:71517, very rare)
- ATP6V0A2: autosomal recessive cutis laxa type 2A (OMIM:219200)
- ATP6V1A: Non-specific early-onset epileptic encephalopathy (ORPHA:442835, frequent)
- ATP6V1B2: Zimmermann-Laband syndrome 2 (OMIM:616455, 1/2)
- ATXN1: Spinocerebellar ataxia type 1 (ORPHA:98755, occasional); spinocerebellar ataxia type 1 (OMIM:164400)
- ATXN10: Spinocerebellar ataxia type 10 (ORPHA:98761, occasional)
- ATXN2: spinocerebellar ataxia type 2 (OMIM:183090); Spinocerebellar ataxia type 2 (ORPHA:98756, frequent)
- AUTS2: Autism spectrum disorder due to AUTS2 deficiency (ORPHA:352490, frequent); autism spectrum disorder due to AUTS2 deficiency (OMIM:615834, 8/21)
- B3GAT3 (beta-1,3-glucuronyltransferase 3): Larsen-like syndrome, B3GAT3 type (OMIM:245600, 6/7)
- B4GALT7: Ehlers-Danlos syndrome, spondylodysplastic type, 1 (OMIM:130070, 10/32)
- BCKDHA: maple syrup urine disease type 1A (OMIM:248600)
- BCL11A: 2p15p16.1 microdeletion syndrome (ORPHA:261349, frequent)
- BCL11B: immunodeficiency 49 (OMIM:617237)
- BCOR: microphthalmia, syndromic 1 (OMIM:309800, 4/4)
- BCS1L: mitochondrial complex III deficiency nuclear type 1 (OMIM:124000)
- BIN1: Autosomal recessive centronuclear myopathy (ORPHA:169186, frequent); Autosomal dominant centronuclear myopathy (ORPHA:169189, frequent)
- BLTP1: Alkuraya-Kucinskas syndrome (OMIM:617822)
- BMP1: osteogenesis imperfecta type 13 (OMIM:614856, 1/2)
- BMPER: diaphanospondylodysostosis (OMIM:608022)
- BMPR1A (bone morphogenetic protein receptor type 1A): Juvenile polyposis of infancy (ORPHA:79076, occasional)
- BOLA3: multiple mitochondrial dysfunctions syndrome 2 (OMIM:614299)
- BORCS8: neurodegeneration, infantile-onset, with optic atrophy and brain abnormalities (OMIM:620987, 3/5)
- BPTF: neurodevelopmental disorder with dysmorphic facies and distal limb anomalies (OMIM:617755, 5/10)
- BRAF: Noonan syndrome 7 (OMIM:613706, 4/5); cardiofaciocutaneous syndrome 1 (OMIM:115150, 13/17)
- BSND: Bartter disease type 4A (OMIM:602522)
- BUB1B: mosaic variegated aneuploidy syndrome 1 (OMIM:257300)
- C2CD3: orofaciodigital syndrome type 14 (OMIM:615948)
- CACNA1A: Non-specific early-onset epileptic encephalopathy (ORPHA:442835, frequent); developmental and epileptic encephalopathy, 42 (OMIM:617106)
- CACNA1B: Non-specific early-onset epileptic encephalopathy (ORPHA:442835, frequent)
- CACNA2D1: Non-specific early-onset epileptic encephalopathy (ORPHA:442835, frequent)
- CACNA2D2: cerebellar atrophy with seizures and variable developmental delay (OMIM:618501, 3/3)
- CAMK2G: intellectual developmental disorder 59 (OMIM:618522)
- CANT1: Desbuquois dysplasia 1 (OMIM:251450)
- CARS1 (cysteinyl-tRNA synthetase 1): Trichothiodystrophy (ORPHA:33364, occasional)
- CASR: neonatal severe primary hyperparathyroidism (OMIM:239200)
- CD59 (CD59 molecule (CD59 blood group)): primary CD59 deficiency (OMIM:612300)
- CD96 (CD96 molecule): C syndrome (OMIM:211750)
- CDC42: Takenouchi-Kosaki syndrome (OMIM:616737)
- CDK10: Al Kaissi syndrome (OMIM:617694)
- CDK19: Non-specific early-onset epileptic encephalopathy (ORPHA:442835, frequent)
- CDK8: intellectual developmental disorder with hypotonia and behavioral abnormalities (OMIM:618748)
- CDKL5: developmental and epileptic encephalopathy, 2 (OMIM:300672, 2/5)
- CDON: Septopreoptic holoprosencephaly (ORPHA:280195, frequent)
- CELF2: Non-specific early-onset epileptic encephalopathy (ORPHA:442835, frequent)
- CEP104: Joubert syndrome 25 (OMIM:616781, 2/3)
- CEP290: Joubert syndrome 5 (OMIM:610188)
- CEP41: Joubert syndrome 15 (OMIM:614464)
- CHASERR: neurodevelopmental disorder with dysmorphic facies, absent speech and ambulation, and brain abnormalities (OMIM:621012, 1/1)
- CHD1: Intellectual disability-autism-speech apraxia-craniofacial dysmorphism syndrome (ORPHA:529965, very frequent)
- CHD8: 14q11.2 microduplication syndrome (ORPHA:261229, frequent)
- CHKB: megaconial type congenital muscular dystrophy (OMIM:602541, 15/15)
- CHMP1A: pontocerebellar hypoplasia type 8 (OMIM:614961, 1/6)
- CHRNE: congenital myasthenic syndrome 4C (OMIM:608931); congenital myasthenic syndrome 4A (OMIM:605809)
- CHST14 (carbohydrate sulfotransferase 14): Ehlers-Danlos syndrome, musculocontractural type 1 (OMIM:601776)
- CHST3: Larsen-like syndrome, B3GAT3 type (OMIM:245600, 6/7)
- CLCN4: intellectual disability, X-linked 49 (OMIM:300114)
- CLCN6: neuronal ceroid lipofuscinosis 15 (OMIM:619173, 2/3)
- CLCN7: hypopigmentation, organomegaly, and delayed myelination and development (OMIM:618541, 1/2)
- CLCNKA: Bartter disease type 4B (OMIM:613090)
- CLCNKB: Bartter disease type 4B (OMIM:613090)
- CLP1: Pontocerebellar hypoplasia type 10 (ORPHA:411493, frequent)
- CLTC: Non-specific early-onset epileptic encephalopathy (ORPHA:442835, frequent)
- CNKSR2: Non-specific early-onset epileptic encephalopathy (ORPHA:442835, frequent)
- CNOT2: intellectual developmental disorder with nasal speech, dysmorphic facies, and variable skeletal anomalies (OMIM:618608, 4/4)
- CNTNAP1: lethal congenital contracture syndrome 7 (OMIM:616286)
- CNTNAP2: cortical dysplasia-focal epilepsy syndrome (OMIM:610042)
- COA8: Non-progressive predominantly posterior cavitating leukoencephalopathy with peripheral neuropathy (ORPHA:436271, frequent)
- COG1: COG1-CDG (ORPHA:263508, occasional)
- COG6: COG6-congenital disorder of glycosylation (OMIM:614576, 3/10)
- COG7: COG7-congenital disorder of glycosylation (OMIM:608779, 2/2)
- COL12A1: Bethlem myopathy 2 (OMIM:616471, 1/5); Ullrich congenital muscular dystrophy (ORPHA:75840, frequent)
- COL13A1: congenital myasthenic syndrome 19 (OMIM:616720, 1/3)
- COL1A1: Ehlers-Danlos syndrome, arthrochalasia type (OMIM:130060); combined osteogenesis imperfecta and Ehlers-Danlos syndrome 1 (OMIM:619115, 2/2)
- COL1A2: combined osteogenesis imperfecta and Ehlers-Danlos syndrome 2 (OMIM:619120, 3/5); Ehlers-Danlos syndrome, arthrochalasia type, 2 (OMIM:617821)
- COL2A1: spondyloepiphyseal dysplasia congenita (OMIM:183900)
- COL6A1: Ullrich congenital muscular dystrophy (ORPHA:75840, frequent)
- COL6A2: Ullrich congenital muscular dystrophy (ORPHA:75840, frequent)
- COL6A3: Ullrich congenital muscular dystrophy (ORPHA:75840, frequent)
- COLQ: congenital myasthenic syndrome 5 (OMIM:603034)
- COQ7: primary coenzyme Q10 deficiency 8 (OMIM:616733)
- COQ9: encephalopathy-hypertrophic cardiomyopathy-renal tubular disease syndrome (OMIM:614654)
- COX10: mitochondrial complex IV deficiency, nuclear type 1 (OMIM:220110, 11/11); mitochondrial complex IV deficiency, nuclear type 3 (OMIM:619046, 1/1)
- COX15: mitochondrial complex IV deficiency, nuclear type 1 (OMIM:220110, 11/11)
- COX18: mitochondrial complex IV deficiency nuclear type 25 (OMIM:621487, 1/1)
- COX4I1: mitochondrial complex IV deficiency, nuclear type 16 (OMIM:619060, 2/2)
- COX6A2: mitochondrial complex IV deficiency, nuclear type 18 (OMIM:619062, 2/2)
- COX6B1: mitochondrial complex IV deficiency, nuclear type 1 (OMIM:220110, 11/11); mitochondrial complex IV deficiency, nuclear type 7 (OMIM:619051, 1/1)
- CPLANE1: orofaciodigital syndrome type 6 (OMIM:277170); Orofaciodigital syndrome type 6 (ORPHA:2754, frequent)
- CPLX1 (complexin 1): Wolf-Hirschhorn syndrome (OMIM:194190, very frequent)
- CPT1A: carnitine palmitoyl transferase 1A deficiency (OMIM:255120)
- CPT2: Carnitine palmitoyl transferase II deficiency, neonatal form (ORPHA:228308, occasional)
- CRIPTO: Septopreoptic holoprosencephaly (ORPHA:280195, frequent)
- CRPPA: Congenital muscular dystrophy without intellectual disability (ORPHA:370980, frequent); muscular dystrophy-dystroglycanopathy (congenital with brain and eye anomalies), type A, 7 (OMIM:614643)
- CSNK2B: Poirier-Bienvenu neurodevelopmental syndrome (OMIM:618732, 1/2)
- CSPP1: Joubert syndrome with Jeune asphyxiating thoracic dystrophy (ORPHA:397715, frequent)
- CTBP1: Wolf-Hirschhorn syndrome (OMIM:194190, very frequent)
- CTU2: microcephaly, facial dysmorphism, renal agenesis, and ambiguous genitalia syndrome (OMIM:618142)
- CUL4B: intellectual developmental disorder, X-linked, syndromic, Cabezas type (OMIM:300354)
- CYFIP2: Non-specific early-onset epileptic encephalopathy (ORPHA:442835, frequent); developmental and epileptic encephalopathy, 65 (OMIM:618008, 3/4)
- CYP11B2 (cytochrome P450 family 11 subfamily B member 2): Early-onset familial hypoaldosteronism (ORPHA:556030, frequent)
- CYP27B1: vitamin D-dependent rickets, type 1A (OMIM:264700); Hypocalcemic vitamin D-dependent rickets (ORPHA:289157, frequent)
- CYP2R1: vitamin D hydroxylation-deficient rickets, type 1B (OMIM:600081); Hypocalcemic vitamin D-dependent rickets (ORPHA:289157, frequent)
- DAG1: muscular dystrophy-dystroglycanopathy (congenital with brain and eye anomalies), type A9 (OMIM:616538, 2/2)
- DALRD3: Non-specific early-onset epileptic encephalopathy (ORPHA:442835, frequent); developmental and epileptic encephalopathy, 86 (OMIM:618910, 2/2)
- DBR1: Trichothiodystrophy (ORPHA:33364, occasional)
- DCHS1: van Maldergem syndrome 1 (OMIM:601390)
- DDOST: DDOST-CDG (ORPHA:300536, very frequent)
- DDX11: Warsaw breakage syndrome (OMIM:613398)
- DDX3X: X-linked intellectual disability-hypotonia-movement disorder syndrome (ORPHA:457260, frequent)
- DEPDC5: Non-specific early-onset epileptic encephalopathy (ORPHA:442835, frequent)
- DHCR7: Smith-Lemli-Opitz syndrome (OMIM:270400)
- DHDDS: Non-specific early-onset epileptic encephalopathy (ORPHA:442835, frequent); developmental delay and seizures with or without movement abnormalities (OMIM:617836, 3/8)
- DHFR (dihydrofolate reductase): constitutional megaloblastic anemia with severe neurologic disease (OMIM:613839)
- DHX16: neuromuscular disease and ocular or auditory anomalies with or without seizures (OMIM:618733, 2/4)
- DISP1: Septopreoptic holoprosencephaly (ORPHA:280195, frequent)
- DLD: Pyruvate dehydrogenase E3 deficiency (ORPHA:2394, very frequent)
- DLL1: Septopreoptic holoprosencephaly (ORPHA:280195, frequent)
- DMPK: myotonic dystrophy type 1 (OMIM:160900)
- DNA2: DNA2-related mitochondrial DNA deletion syndrome (ORPHA:352470, frequent)
- DNAJC12: hyperphenylalaninemia due to DNAJC12 deficiency (OMIM:617384)
- DNM1: developmental and epileptic encephalopathy, 31A (OMIM:616346, 2/5); Non-specific early-onset epileptic encephalopathy (ORPHA:442835, frequent); developmental and epileptic encephalopathy, 31B (OMIM:620352, 1/2)
- DNM2: fetal akinesia-cerebral and retinal hemorrhage syndrome (OMIM:615368); autosomal dominant centronuclear myopathy (OMIM:160150, 1/1); Autosomal dominant centronuclear myopathy (ORPHA:169189, frequent)
- DPAGT1 (dolichyl-phosphate N-acetylglucosaminephosphotransferase 1): DPAGT1-congenital disorder of glycosylation (OMIM:608093); Congenital myasthenic syndrome with glycosylation defect (ORPHA:353327, frequent)
- DPM1: congenital disorder of glycosylation type 1E (OMIM:608799)
- DPM2: congenital muscular dystrophy with intellectual disability and severe epilepsy (OMIM:615042); Congenital muscular dystrophy with intellectual disability and severe epilepsy (ORPHA:329178, frequent)
- DST: lethal congenital contracture syndrome 12 (OMIM:621511, 1/1); hereditary sensory and autonomic neuropathy type 6 (OMIM:614653, 2/3)
- DYNC1I2: neurodevelopmental disorder with microcephaly and structural brain anomalies (OMIM:618492)
- DYRK1A: DYRK1A-related intellectual disability syndrome (OMIM:614104, 1/1)
- EBF3: hypotonia, ataxia, and delayed development syndrome (OMIM:617330, 8/8)
- EBP: MEND syndrome (ORPHA:401973, frequent)
- ECHS1: mitochondrial short-chain Enoyl-Coa hydratase 1 deficiency (OMIM:616277, 2/2)
- EDN1: Auriculocondylar syndrome (ORPHA:137888, occasional)
- EED (embryonic ectoderm development): Cohen-Gibson syndrome (OMIM:617561)
- EEF1A2: Non-specific early-onset epileptic encephalopathy (ORPHA:442835, frequent)
- EFNB1: craniofrontonasal syndrome (OMIM:304110)
- EIF2B1: leukoencephalopathy with vanishing white matter 1 (OMIM:603896)
- EIF2S3: MEHMO syndrome (OMIM:300148)
- ELFN1: Dursun-Ozgul neurodevelopmental syndrome (OMIM:621344, 2/2)
- ELN: Williams-Beuren syndrome (OMIM:194050)
- ELP1: Riley-Day syndrome (OMIM:223900)
- EMC1: cerebellar atrophy, visual impairment, and psychomotor retardation; (OMIM:616875)
- EN1: ENDOVE SYNDROME, LIMB-BRAIN TYPE (OMIM:619218, 1/1)
- EP300: Rubinstein-Taybi syndrome due to EP300 haploinsufficiency (OMIM:613684)
- ERCC2 (ERCC excision repair 2, TFIIH core complex helicase subunit): Trichothiodystrophy (ORPHA:33364, occasional)
- ERCC3 (ERCC excision repair 3, TFIIH core complex helicase subunit): Trichothiodystrophy (ORPHA:33364, occasional)
- ERF: Chitayat syndrome (OMIM:617180, 1/5)
- ERI1 (exoribonuclease 1): spondyloepimetaphyseal dysplasia, Guo-Campeau type (OMIM:620663, 1/1)
- ETHE1: Ethylmalonic encephalopathy (ORPHA:51188, frequent)
- EXOSC3: pontocerebellar hypoplasia type 1B (OMIM:614678)
- EXOSC5: cerebellar ataxia, brain abnormalities, and cardiac conduction defects (OMIM:619576, 3/3)
- EXOSC9: pontocerebellar hypoplasia, type 1D (OMIM:618065, 3/3)
- EXTL3: Skeletal dysplasia-T-cell immunodeficiency-developmental delay syndrome (ORPHA:508533, occasional)
- EZH2: Weaver syndrome (OMIM:277590)
- FAM149B1: Orofaciodigital syndrome type 6 (ORPHA:2754, frequent)
- FAM177A1: neurodevelopmental disorder with white matter abnormalities and gait disturbance (OMIM:621152, 3/3)
- FARSA: Rajab interstitial lung disease with brain calcifications 2 (OMIM:619013, 1/1)
- FARSB: Rajab interstitial lung disease with brain calcifications 1 (OMIM:613658)
- FASTKD2: mitochondrial complex IV deficiency, nuclear type 1 (OMIM:220110, 11/11); combined oxidative phosphorylation deficiency 44 (OMIM:618855, 1/3)
- FBXO22 (F-box protein 22): Tayoun-Maawali syndrome (OMIM:621184, 8/12)
- FBXO28: Non-specific early-onset epileptic encephalopathy (ORPHA:442835, frequent)
- FBXW11: neurodevelopmental, jaw, eye, and digital syndrome (OMIM:618914, 2/7)
- FDX2: mitochondrial myopathy, episodic, with optic atrophy and reversible leukoencephalopathy (OMIM:251900)
- FDXR: multiple mitochondrial dysfunctions syndrome 9B (OMIM:620887, 4/4)
- FERRY3 (FERRY endosomal RAB5 effector complex subunit 3): intellectual developmental disorder, autosomal recessive 66 (OMIM:618221)
- FGF12 (fibroblast growth factor 12): Non-specific early-onset epileptic encephalopathy (ORPHA:442835, frequent)
- FGF8: Septopreoptic holoprosencephaly (ORPHA:280195, frequent)
- FGFRL1: Wolf-Hirschhorn syndrome (OMIM:194190, very frequent)
- FH: fumaric aciduria (OMIM:606812)
- FKRP: FKRP-related limb-girdle muscular dystrophy R9 (ORPHA:34515, frequent); Congenital muscular dystrophy without intellectual disability (ORPHA:370980, frequent)
- FKTN: Congenital muscular dystrophy without intellectual disability (ORPHA:370980, frequent); muscular dystrophy-dystroglycanopathy (congenital with brain and eye anomalies), type A, 4 (OMIM:253800)
- FLAD1: myopathy with abnormal lipid metabolism (OMIM:255100)
- FLCN: Potocki-Lupski syndrome (OMIM:610883)
- FLNA: FLNA-related X-linked myxomatous valvular dysplasia (ORPHA:555877, very rare)
- FLVCR1 (FLVCR choline and heme transporter 1): Posterior column ataxia-retinitis pigmentosa syndrome (ORPHA:88628, frequent)
- FMN2: intellectual developmental disorder, autosomal recessive 47 (OMIM:616193, 2/5)
- FOXG1: Non-specific early-onset epileptic encephalopathy (ORPHA:442835, frequent); FOXG1 disorder (OMIM:613454, 10/10)
- FOXH1: Septopreoptic holoprosencephaly (ORPHA:280195, frequent)
- FOXP1: intellectual disability-severe speech delay-mild dysmorphism syndrome (OMIM:613670, 3/3)
- FZR1: Non-specific early-onset epileptic encephalopathy (ORPHA:442835, frequent)
- GABBR2: Non-specific early-onset epileptic encephalopathy (ORPHA:442835, frequent); developmental and epileptic encephalopathy, 59 (OMIM:617904, 1/2)
- GABRA2: Non-specific early-onset epileptic encephalopathy (ORPHA:442835, frequent); developmental and epileptic encephalopathy, 78 (OMIM:618557)
- GABRA5: Non-specific early-onset epileptic encephalopathy (ORPHA:442835, frequent); developmental and epileptic encephalopathy, 79 (OMIM:618559, 1/1)
- GABRB2: Non-specific early-onset epileptic encephalopathy (ORPHA:442835, frequent)
- GABRB3: developmental and epileptic encephalopathy, 43 (OMIM:617113)
- GABRG2: Non-specific early-onset epileptic encephalopathy (ORPHA:442835, frequent)
- GALE: galactose epimerase deficiency (OMIM:230350)
- GALNT2: congenital disorder of glycosylation, type iit (OMIM:618885)
- GALT: classic galactosemia (OMIM:230400, 1/1)
- GAN: Giant axonal neuropathy (ORPHA:643, very frequent)
- GARS1: spinal muscular atrophy, infantile, James type (OMIM:619042, 2/2)
- GAS1: Septopreoptic holoprosencephaly (ORPHA:280195, frequent)
- GCDH: glutaryl-CoA dehydrogenase deficiency (OMIM:231670)
- GCH1: GTP cyclohydrolase I deficiency with hyperphenylalaninemia (OMIM:233910, 1/1)
- GFAP: Alexander disease type I (ORPHA:363717, very rare)
